Organism: Caenorhabditis elegans
Source: WormBase development annotations

Genes expressed at this stage: WBPaper00040986 (108):
alr-1, attf-2, attf-4, B0310.2, C25D7.10, C50F7.5, cdc-5L, ceh-16, ceh-21, ceh-27, ceh-32, ceh-36, ceh-41, ceh-43, ceh-6, cep-1, cnd-1, cwn-1, dhhc-10, die-1, dmd-4, dpl-1, dpy-31, dsl-1, eef-1A.1,
egl-27, egl-5, elt-1, elt-2, elt-6, eor-1, F16B12.6, F21D5.9, fkh-4, gadr-1, ges-1, glp-1, his-72, hlh-1, hlh-16, hlh-26, hlh-3, hmg-1.2, hnd-1, isw-1, lgmn-1, lin-1, lin-11, lin-13, lin-26,
lin-32, lin-39, lir-2, lsy-27, mab-5, madf-10, mel-28, mep-1, mir-57, mir-61, mml-1, mnm-2, moe-3, myrf-2, nfyb-1, nhr-171, nhr-2, nhr-23, nhr-25, nhr-49, nhr-57, nhr-67, nhr-68, nhr-69, nhr-79,
nob-1, pal-1, pax-3, pbrm-1, pes-1, pgp-2, pgp-3, pha-4, pros-1, R144.3, rad-54.L2, rbm-26, ref-1, ref-2, saeg-2, sdz-28, sdz-38, sma-9, sup-37, swsn-7, T22C8.3, tbx-11, tbx-35, tbx-37, tbx-38,
tbx-8, tbx-9, tlp-1, tps-2, unc-130, vab-7, zip-8, zip-9

Life stage: 230 min post first-cleavage Ce
The time period encompassing the 230th minute post first cleavage at 20 Centigrade with respect to Sulston's lineage tree.
Identifier: WBls:0000341
Parent terms: is a occurrent; is a C. elegans life stage occurring during gastrulation; part of gastrulating embryo Ce
